Organism: Homo sapiens
Source: Enrichr library Orphanet Augmented 2021
Set type: genes associated with a disease
Resource: http://www.orphadata.org/

Genes (101):
- SLC25A43 (solute carrier family 25 member 43)
- MR1 (major histocompatibility complex, class I-related)
- MAN2B2 (mannosidase alpha class 2B member 2)
- FNDC3B (fibronectin type III domain containing 3B)
- ALDH3B1 (aldehyde dehydrogenase 3 family member B1)
- LGALS3 (galectin 3)
- SP140L (SP140 like nuclear body protein)
- SLC16A5 (solute carrier family 16 member 5)
- SP100 (SP100 nuclear body protein)
- RBM43 (RNA binding motif protein 43)
- ATP8B1 (ATPase phospholipid transporting 8B1)
- TMCO4 (transmembrane and coiled-coil domains 4)
- STAT6 (signal transducer and activator of transcription 6)
- RNF135 (ring finger protein 135)
- HSD3B7 (hydroxy-delta-5-steroid dehydrogenase, 3 beta- and steroid delta-isomerase 7)
- GBP1 (guanylate binding protein 1)
- OAS1 (2'-5'-oligoadenylate synthetase 1)
- LACTB (lactamase beta)
- IL13RA1 (interleukin 13 receptor subunit alpha 1)
- HFE (homeostatic iron regulator)
- CARD6 (caspase recruitment domain family member 6)
- PARP14 (poly(ADP-ribose) polymerase family member 14)
- SUMF1 (sulfatase modifying factor 1)
- ACOT9 (acyl-CoA thioesterase 9)
- ANXA4 (annexin A4)
- DDX60L (DExD/H-box 60 like)
- ANXA1 (annexin A1)
- APOL1 (apolipoprotein L1)
- SPPL2A (signal peptide peptidase like 2A)
- CD44 (CD44 molecule (IN blood group))
- MICA (MHC class I polypeptide-related sequence A)
- VDR (vitamin D receptor)
- TRIM38 (tripartite motif containing 38)
- IL1R1 (interleukin 1 receptor type 1)
- TRIM34 (tripartite motif containing 34)
- CASP4 (caspase 4)
- ATL3 (atlastin GTPase 3)
- CYBRD1 (cytochrome b reductase 1)
- MYOF (myoferlin)
- POLD4 (DNA polymerase delta 4, accessory subunit)
- RNASE4 (ribonuclease A family member 4)
- APOL6 (apolipoprotein L6)
- TGFBI (transforming growth factor beta induced)
- TNFRSF1A (TNF receptor superfamily member 1A)
- TMBIM1 (transmembrane BAX inhibitor motif containing 1)
- S100A6 (S100 calcium binding protein A6)
- SAMD9 (sterile alpha motif domain containing 9)
- WIPI1 (WD repeat domain, phosphoinositide interacting 1)
- AHR (aryl hydrocarbon receptor)
- CTSA (cathepsin A)
- DOCK5 (dedicator of cytokinesis 5)
- TNFAIP2 (TNF alpha induced protein 2)
- IFIT3 (interferon induced protein with tetratricopeptide repeats 3)
- LRP10 (LDL receptor related protein 10)
- SLC16A3 (solute carrier family 16 member 3)
- DRAM1 (DNA damage regulated autophagy modulator 1)
- PDCD1LG2 (programmed cell death 1 ligand 2)
- ARHGAP18 (Rho GTPase activating protein 18)
- CD68 (CD68 molecule)
- CCDC9B (coiled-coil domain containing 9B)
- SGMS2 (sphingomyelin synthase 2)
- TBC1D2 (TBC1 domain family member 2)
- ATP6V0E1 (ATPase H+ transporting V0 subunit e1)
- PARP9 (poly(ADP-ribose) polymerase family member 9)
- ITPRIPL2 (ITPRIP like 2)
- UEVLD (UEV and lactate/malate dehyrogenase domains)
- TMEM106A (transmembrane protein 106A)
- OAS3 (2'-5'-oligoadenylate synthetase 3)
- FAM111A (FAM111 trypsin like peptidase A)
- MLKL (mixed lineage kinase domain like pseudokinase)
- TLR3 (toll like receptor 3)
- DTX3L (deltex E3 ubiquitin ligase 3L)
- IFI35 (interferon induced protein 35)
- PARP12 (poly(ADP-ribose) polymerase family member 12)
- S100A11 (S100 calcium binding protein A11)
- OSMR (oncostatin M receptor)
- SQOR (sulfide quinone oxidoreductase)
- SAMD9L (sterile alpha motif domain containing 9 like)
- NABP1 (nucleic acid binding protein 1)
- NMI (N-myc and STAT interactor)
- MVP (major vault protein)
- LEPROT (leptin receptor overlapping transcript)
- RIN2 (Ras and Rab interactor 2)
- CTBS (chitobiase)
- HEXB (hexosaminidase subunit beta)
- CTSB (cathepsin B)
- C1RL (complement C1r subcomponent like)
- SECTM1 (secreted and transmembrane 1)
- PLP2 (proteolipid protein 2)
- CAST (calpastatin)
- GNS (glucosamine (N-acetyl)-6-sulfatase)
- SLFN5 (schlafen family member 5)
- ZNFX1 (zinc finger NFX1-type containing 1)
- ABCC3 (ATP binding cassette subfamily C member 3)
- ANXA2 (annexin A2)
- IL10RB (interleukin 10 receptor subunit beta)
- LTBR (lymphotoxin beta receptor)
- FAM114A1 (family with sequence similarity 114 member A1)
- B4GALT1 (beta-1,4-galactosyltransferase 1)
- GBP3 (guanylate binding protein 3)
- TAPBP (TAP binding protein)

Set: Symptomatic form of hemochromatosis type 1 ORPHA:465508
